fecal
Homo sapiens, Harmonizome dataset GeneRIF Biological Term Annotations

Set type: biological term
Association: gene-biological term associations from literature-supported statements describing functions of genes
Measurement: association by literature curation

Genes (34):
SIK3, GATA5, CHGA, CHGB, SFRP2, MMP9, TNFSF11, MGMT, MMP7, TMEFF2, SERPINA1, OSMR, GATA4, S100A9, CYP7A1, TLR4, S100A8, KRT19, LTF, MIR106A, TFPI2, PKM, KLB, PLA2G2A, CXCL8,
S100A12, DEFB4A, CELA1, PTGS2, SCG2, FGFR4, GCNT3, CELA3B, MPO
